Weissenbacher-Zweymuller syndrome
Saccharomyces cerevisiae S288C, Alliance of Genome Resources disease annotations

An osteochondrodysplasia that results in shortened long bones and distinct facial abnormalities.

Identifier: DOID:4258
Synonyms: cleft palate 1; glossoptosis, micrognathia, and cleft palate; Piere-Robin syndrome; Pierre Robin's Sequence; Pierre Robin malformation; Pierre Robin Sequence
Parent terms: is a syndrome; is a osteochondrodysplasia; is a Jaw Abnormalities
Evidence codes: IEA electronic annotation

Associated genes (4):
- FUS3 (mitogen-activated serine/threonine-protein kinase FUS3): implicated via orthology, IEA based on Mapk1 (Mmu)
- KSS1 (mitogen-activated serine/threonine-protein kinase KSS1): implicated via orthology, IEA based on Mapk1 (Mmu)
- TRE1 (Tre1p): implicated via orthology, IEA based on Tfrc (Mmu)
- TRE2 (putative zinc metalloprotease): implicated via orthology, IEA based on Tfrc (Mmu)
